Organism: Xenopus laevis
Source: Gene Ontology annotations
Aspect: biological process
Evidence codes: IMP mutant phenotype; ISS sequence or structural similarity

Genes annotated directly (4):
- hes4.L (hes family bHLH transcription factor 4 L homeolog): acts upstream of or within, IMP PMID:17724611
- foxb1.S (forkhead box B1 S homeolog): acts upstream of or within, ISS
- hes4.S (hes family bHLH transcription factor 4 S homeolog): acts upstream of or within, IMP PMID:15689375; IMP PMID:17724611
- hey1.S (hes related family bHLH transcription factor with YRPW motif 1 S homeolog): acts upstream of or within, IMP PMID:15531363

GO term: floor plate development
The progression of the floor plate over time from its initial formation until its mature state.
Identifier: GO:0033504
Parent terms: is a animal gross anatomical part developmental process; part of neural tube development
